subserous uterine fibroid
Homo sapiens, Rat Genome Database disease ontology annotations

An uterine fibroid that is located adjacent to the outside of the uterus.

Identifier: DOID:13560
Synonyms: subserous leiomyoma of uterus
Parent terms: is a uterine fibroid
Evidence codes: IAGP association of genotype and phenotype

Genes annotated directly (1):
- TNRC6B (trinucleotide repeat containing adaptor 6B): severity, IAGP PMID:23892540
